ZNF770 (zinc finger protein 770)
Homo sapiens, ChEA3 tissue library, cervix

Content: genes co-expressed with the factor in samples of this tissue

Co-expressed genes (300):
AP4E1, RMP64, XPO4, XPO1, DHX15, IPO7, MBLAC2, FBXW2, RANBP2, HEATR1, DCLRE1A, PDIK1L, PLEKHA8, KLHL11, TNPO1, WDR35, UBA5, GPAM, ARHGAP5, NFXL1, IPO8, BBX, ZNF507, CAND1, FAM199X,
RAB3GAP2, NCBP1, DPP8, USP24, TSR1, MLH3, KNL1, NUP153, TNKS2, RC3H2, MSH3, WDR75, WAPL, WDR36, KLHL23, RPS6KA3, DNM1L, MFN1, DDI2, USP13, MTR, AHCTF1, POLR1B, KIF21A, MTX3,
GTF3C4, HAUS6, TASOR2, CCNJ, PPAT, SMARCAD1, VMA21, QSER1, TOP2A, PAWR, ERI2, GCFC2, TOPBP1, COX11, FBXL4, TM9SF3, BRCA1, SACS, TRIT1, ZWILCH, XPOT, FANCM, NCBP2, ZBTB33, ZNF146,
ZNF239, SMC3, CCNT1, RABEP1, RBM12, CDC7, GTF2H2C_2, TMPO, RP11-325L12.5, CIP2A, ZC3HAV1L, HMGN1, LRPPRC, KTN1, PRPF40A, CEP97, UTP15, RP11-210N13.1, PDS5A, USP9X, SLC38A1, HLTF, TADA1, ZBTB24, RALGAPB,
IREB2, RP11-564D11.3, ZFYVE9, IPO11, NIPA1, DUS4L, ANAPC1, SYNCRIP, NUP107, CEBPG, USP48, CH17-258A22.4, ASCC3, GFM1, ZSCAN29, TXNRD3, RFC3, ARFGEF2, UTP20, DCAF17, PIK3C2A, OTUD3, LATS1, FAN1, TMEM245,
HNRNPR, HECTD1, ZDBF2, SLC25A36, NAE1, DHX36, PLK4, TPP2, PRMT3, ALG10B, RLIM, TARBP1, MTAP, CCP110, MSL2, ASB14, ETAA1, GMPS, ELP1, FEM1B, KIF15, LARP4, DNA2, KIF23, GUF1,
CHUK, ECPAS, RHOT1, RBBP4, DIMT1, BCLAF1, SINHCAF, LARS1, CEP120, PARPBP, FANCI, CRYZP1, RBM27, ZNF286A, SLC35G1, ZNF180, FOXJ3, CACUL1, ANKRD17, TMX2P1, MSH6, ZBTB6, PDCD2, ARL5A, NADK2,
WWC2, MED13, HSP90B2P, BAZ1B, AKAP10, C2CD5, AGPS, AGGF1, PMS2, PUS7, OPA1, ASPM, PANK3, ORC2, SETX, NUP205, RFC4, RP11-568G11.4, NUP133, EPRS1, CCDC43, RIMKLBP2, CEP170P1, BRCA2, PACRGL,
ATG2B, ZMYM1, RP13-15M17.1, SLC16A1, ATR, RP4-800G7.3, DCAF13P3, POLE2, ZNF217, SMC6, UBR3, DDX20, FIGNL1, U2SURP, PHF6, SS18, PPP6R3, NAA35, DDIAS, TMEM65, RBAK, ZNF189, HNRNPLL, SENP6, KLHDC2,
MATR3, IBTK, KIAA0753, ZFP91, OGA, TOMM70, WDR3, OR7E162P, SMYD2, ANKRD61, IGF2BP3, VIRMA, NSD1, ACSL3, ZNF607, RP11-573M3.3, SFPQ, RYK, DIP2B, PAICSP1, IDE, ITPRID2, SPIN3, MED23, RNF145,
ZC3H11A, SRPK1, REV1, CRIM1, PTP4A1, USP37, PUS7L, ICE1, NAA25, KLHL15, DSCC1, ZNF664, RAD54B, TAF2, NDC1, PIK3R4, POGK, THAP12, LMBR1, SMAD5, ZNF644, MCM8, USP1, G3BP1, SIKE1,
NUP58, SENP1, PRKDC, ZMYM2, NUP155, ZNF749, ELK4, ZNF311, KPNB1, LMBRD2, SLC12A2, UBE3A, CENPF, RINT1, RMND5A, UBXN7, DDX21, ZBTB14, ZBTB34, RPL7P57, BBS10, TCERG1, SRSF1, CNTF, SOCS4
